Human Inh L1-6 LAMP5 AARD
Homo sapiens, Enrichr library Allen Brain Atlas 10x scRNA 2021

Set type: marker genes of a cell type
Resource: https://portal.brain-map.org/

Up-regulated or higher (66):
B3GALNT2, BTBD8, COLQ, CSAD, CYP3A5, EPHB2, EXOSC10, FAM174A, FGF13, FREM1, GABBR2, GABPB2, GABRD, HAPLN1, HECA, HECW2, HMGN1, HOMER2, HSBP1, HSPBAP1, IL6ST, IRF2BP2, ITGB1, ITM2C, JAM2,
KCTD6, KITLG, LCP2, LIFR, LMCD1-AS1, LOC101930053, LOC105369172, LOC105373657, LOC105376541, LOC105377134, LPIN2, LTBP1, MXD4, MYRFL, PCP4L1, PDSS1, PER3, PLEKHO1, PMEPA1, POLA1, PPP1R2, PXK, RAD21, RARS2, RRAS2,
SEC14L1, SLC1A1, SLC6A1-AS1, SNCAIP, SRM, TMEM74B, TRPC3, TSPYL2, TXLNB, UBTD2, VAT1L, VLDLR, VLDLR-AS1, VRK1, ZNF438, ZNF770

Down-regulated or lower (33):
- AGAP1 (ArfGAP with GTPase domain, ankyrin repeat and PH domain 1)
- ASIC2 (acid sensing ion channel subunit 2)
- CACNA2D3 (calcium voltage-gated channel auxiliary subunit alpha2delta 3)
- CAMK4 (calcium/calmodulin dependent protein kinase IV)
- CEP112 (centrosomal protein 112)
- CXCL14 (C-X-C motif chemokine ligand 14)
- DLG1 (discs large MAGUK scaffold protein 1)
- DTNA (dystrobrevin alpha)
- ENTREP2 (endosomal transmembrane epsin interactor 2)
- EXOC6 (exocyst complex component 6)
- GABRA2 (gamma-aminobutyric acid type A receptor subunit alpha2)
- HECW1 (HECT, C2 and WW domain containing E3 ubiquitin protein ligase 1)
- JARID2 (jumonji and AT-rich interaction domain containing 2)
- KHDRBS2 (KH RNA binding domain containing, signal transduction associated 2)
- LDLRAD4 (low density lipoprotein receptor class A domain containing 4)
- LRRTM4 (leucine rich repeat transmembrane neuronal 4)
- NAALAD2 (N-acetylated alpha-linked acidic dipeptidase 2)
- NCAM1 (neural cell adhesion molecule 1)
- NCAM2 (neural cell adhesion molecule 2)
- NIN (ninein)
- NLGN4X (neuroligin 4 X-linked)
- OPCML (opioid binding protein/cell adhesion molecule like)
- PARP8 (poly(ADP-ribose) polymerase family member 8)
- RUNDC3B (RUN domain containing 3B)
- SEZ6L (seizure related 6 homolog like)
- SHTN1 (shootin 1)
- SLC44A5 (solute carrier family 44 member 5)
- SORCS3 (sortilin related VPS10 domain containing receptor 3)
- TLN2 (talin 2)
- TMEM59L (transmembrane protein 59 like)
- TNIK (TRAF2 and NCK interacting kinase)
- TRIM9 (tripartite motif containing 9)
- TTLL11 (tubulin tyrosine ligase like 11)
